Organism: Canis lupus familiaris
Source: Gene Ontology annotations
Aspect: biological process
Evidence codes: IEA electronic annotation

Genes annotated directly (3):
- SMC2 (structural maintenance of chromosomes 2): involved in, IEA
- NUMA1 (nuclear mitotic apparatus protein 1): involved in, IEA
- PLSCR1 (phospholipid scramblase 1): involved in, IEA

Further genes annotated to more specific terms (10):
- CDC16 (cell division cycle 16)
- PLK1 (polo like kinase 1)
- CDC23 (cell division cycle 23)
- MAPK15 (mitogen-activated protein kinase 15)
- CDC20 (cell division cycle 20)
- MAD2L1BP (MAD2L1 binding protein)
- SKA3 (spindle and kinetochore associated complex subunit 3)
- ANAPC7 (anaphase promoting complex subunit 7)
- ANAPC5 (anaphase promoting complex subunit 5)
- ANAPC11 (anaphase promoting complex subunit 11)

GO term: positive regulation of chromosome separation
Any process that activates or increases the frequency, rate or extent of chromosome separation.
Identifier: GO:1905820
Synonyms: up regulation of chromosome separation; up-regulation of chromosome separation; upregulation of chromosome separation
Parent terms: is a positive regulation of cell cycle process; is a regulation of chromosome separation
Regulates: positively regulates chromosome separation
Child terms with annotated genes: positive regulation of mitotic sister chromatid separation (9); positive regulation of meiotic chromosome separation (1)
